sensory ataxic neuropathy, dysarthria, and ophthalmoparesis
Drosophila melanogaster, Alliance of Genome Resources disease annotations

A mitochondrial metabolism disease characterized by mitochondrial dysfunction resulting in adult onset of sensory ataxic neuropathy, dysarthria, and progressive external ophthalmoparesis that has material basis in homozygous or compound heterozygous mutation in POLG on 15q26.1.

Identifier: DOID:0111276
Synonyms: ataxia neuropathy spectrum; ATAXIA NEUROPATHY SPECTRUM DISORDERS; autosomal recessive sensory ataxic neuropathy with mitochondrial DNA deletions; EPM5; MIRAS; mitochondrial recessive ataxia syndrome
Parent terms: is a autosomal recessive disease; is a motor peripheral neuropathy; is a ophthalmoplegia; is a mitochondrial metabolism disease; is a progressive myoclonus epilepsy; is a Dysarthria
Evidence codes: IEA electronic annotation

Associated genes (1):
- PolG1 (DNA polymerase gamma subunit 1): implicated via orthology, IEA based on POLG (Hsa)
